Disease: Asymmetric Diabetic Proximal Motor Neuropathy
Species: Homo sapiens
Database: DisGeNET, all sources
UMLS: C0271674
Class: Disease or Syndrome

Score 0.3 or more (14):
- CASP3 (caspase 3)
- CAT (catalase)
- CHRM2 (cholinergic receptor muscarinic 2)
- GRM5 (glutamate metabotropic receptor 5)
- HGF (hepatocyte growth factor)
- INSR (insulin receptor)
- LEPR (leptin receptor)
- MME (membrane metalloendopeptidase)
- MMP2 (matrix metallopeptidase 2)
- MMP9 (matrix metallopeptidase 9)
- NTF3 (neurotrophin 3)
- SGK1 (serum/glucocorticoid regulated kinase 1)
- TGFB1 (transforming growth factor beta 1)
- TLR4 (toll like receptor 4)
